Phenotype: abolished cell cycle arrest in mitotic G1 phase in response to nitrogen starvation
Species: Schizosaccharomyces pombe
Database: PomBase single-locus phenotype annotations
Description: A cellular process phenotype in which the occurrence of cell cycle arrest in response to nitrogen starvation does not occur; arrest normally occurs in G1 phase.
Identifier: FYPO:0003345
Synonyms: abolished cell cycle arrest in mitotic G1 phase during cellular response to nitrogen starvation; abolished cell cycle arrest in mitotic G1 phase in response to nitrogen depletion; abolished cell cycle arrest in mitotic G1 phase in response to nitrogen deprivation; abolished mitotic cell cycle arrest in G1 phase in response to nitrogen starvation; abolished mitotic G1 arrest in response to nitrogen starvation; abolished nitrogen deprivation-induced G1 arrest
Parent terms: is a abnormal mitotic cell cycle arrest in response to nitrogen starvation

Genes whose perturbation gives this phenotype (11):
- par1 (serine/threonine protein phosphatase PP2A regulatory subunit B-56 Par1): par1delta (deletion, Flow cytometry data) PMID:32361273
- pyp2 (protein tyrosine phosphatase Pyp2): pyp2delta (deletion, Flow cytometry data) PMID:23843946
- gad8 (serine/threonine protein kinase (AGC family) Gad8): gad8delta (deletion, Flow cytometry data) PMID:12805221
- igo1 (serine/threonine protein phosphatase inhibitor Igo1): igo1delta (deletion, Flow cytometry data) PMID:26776736; igo1-S64A (amino_acid_mutation, Not assayed or wild type, Flow cytometry data) PMID:26776736
- ste13 (DExD/H-box ATP-dependent RNA helicase DHH1): ste13-N50 (partial_amino_acid_deletion, Not assayed or wild type, Flow cytometry data) PMID:8078473
- nuc2 (anaphase-promoting complex TPR lobe subcomplex subunit Apc3): nuc2-663 (amino_acid_mutation, Not assayed or wild type, Other) PMID:7622618
- rum1 (CDK inhibitor Rum1): rum1delta (deletion, Flow cytometry data) PMID:23843946; rum1delta (deletion, Flow cytometry data) PMID:8121488
- cpc2 (40S ribosomal protein RACK1): cpc2delta (deletion, Flow cytometry data) PMID:23843946
- tor1 (TORC2 serine/threonine protein kinase Tor1): tor1delta (deletion, Flow cytometry data) PMID:12805221
- sty1 (mitogen-activated protein kinase Sty1): sty1delta (deletion, Flow cytometry data) PMID:15448137
- srw1 (substrate-specific mitotic G1 APC coactivator Srw1/Ste9): srw1::ura4 (disruption, Not assayed or wild type, Flow cytometry data) PMID:9398669
